Gene set: Muscle-mast cell
Species: Homo sapiens
Database: Harmonizome dataset Tabula Sapiens Gene-Cell Associations
Description: mast cell from muscle associated with CL_0000097 (Tabula Sapiens)
Set type: cell type
Association: gene-cell type associations by differential expression of gene across cell types
Measurement: gene expression by RNA-seq

Genes (100):
- CTSG (cathepsin G)
- TTN (titin)
- PRPS2 (phosphoribosyl pyrophosphate synthetase 2)
- CSTB (cystatin B)
- ENPP3 (ectonucleotide pyrophosphatase/phosphodiesterase 3)
- GSTM3 (glutathione S-transferase mu 3)
- PFKP (phosphofructokinase, platelet)
- AKR1B1 (aldo-keto reductase family 1 member B)
- EMC10 (ER membrane protein complex subunit 10)
- LPCAT1 (lysophosphatidylcholine acyltransferase 1)
- SLC45A3 (solute carrier family 45 member 3)
- FDX1 (ferredoxin 1)
- MDH1 (malate dehydrogenase 1)
- PDLIM5 (PDZ and LIM domain 5)
- CCDC141 (coiled-coil domain containing 141)
- TESC (tescalcin)
- FTL (ferritin light chain)
- KRT1 (keratin 1)
- MLF1 (myeloid leukemia factor 1)
- BNIP3 (BCL2 interacting protein 3)
- ANXA4 (annexin A4)
- CHCHD10 (coiled-coil-helix-coiled-coil-helix domain containing 10)
- CFL2 (cofilin 2)
- ATP2A2 (ATPase sarcoplasmic/endoplasmic reticulum Ca2+ transporting 2)
- MSRA (methionine sulfoxide reductase A)
- PDHA1 (pyruvate dehydrogenase E1 subunit alpha 1)
- CTSD (cathepsin D)
- ASRGL1 (asparaginase and isoaspartyl peptidase 1)
- CLU (clusterin)
- CYB5A (cytochrome b5 type A)
- LDHB (lactate dehydrogenase B)
- PHPT1 (phosphohistidine phosphatase 1)
- ACOT7 (acyl-CoA thioesterase 7)
- PRDX2 (peroxiredoxin 2)
- ISOC1 (isochorismatase domain containing 1)
- STARD4 (StAR related lipid transfer domain containing 4)
- COX7B (cytochrome c oxidase subunit 7B)
- CYSTM1 (cysteine rich transmembrane module containing 1)
- MAGED2 (MAGE family member D2)
- IL33R (interleukin 33 receptor)
- BEX4 (brain expressed X-linked 4)
- TYROBP (transmembrane immune signaling adaptor TYROBP)
- HPGD (15-hydroxyprostaglandin dehydrogenase)
- TIMM8B (translocase of inner mitochondrial membrane 8 homolog B)
- SNRPN (small nuclear ribonucleoprotein polypeptide N)
- NDUFS6 (NADH:ubiquinone oxidoreductase subunit S6)
- SLC18A2 (solute carrier family 18 member A2)
- IMMP1L (inner mitochondrial membrane peptidase subunit 1)
- RRAGD (Ras related GTP binding D)
- NPC2 (NPC intracellular cholesterol transporter 2)
- BSPRY (B-box and SPRY domain containing)
- ATP1B1 (ATPase Na+/K+ transporting subunit beta 1)
- UQCR10 (ubiquinol-cytochrome c reductase, complex III subunit X)
- FCER1G (Fc epsilon receptor Ig)
- TPSAB1 (tryptase alpha/beta 1)
- ANXA1 (annexin A1)
- UQCRFS1 (ubiquinol-cytochrome c reductase, Rieske iron-sulfur polypeptide 1)
- UGP2 (UDP-glucose pyrophosphorylase 2)
- COX5A (cytochrome c oxidase subunit 5A)
- HMGCS1 (3-hydroxy-3-methylglutaryl-CoA synthase 1)
- NIT2 (nitrilase family member 2)
- TUBA1A (tubulin alpha 1a)
- RENBP (renin binding protein)
- LY96 (lymphocyte antigen 96)
- ETFB (electron transfer flavoprotein subunit beta)
- NUDT4 (nudix hydrolase 4)
- IRAK2 (interleukin 1 receptor associated kinase 2)
- TPI1 (triosephosphate isomerase 1)
- CTSC (cathepsin C)
- PHLDA2 (pleckstrin homology like domain family A member 2)
- CDK6 (cyclin dependent kinase 6)
- PCYT2 (phosphate cytidylyltransferase 2, ethanolamine)
- PPARGC1A (PPARG coactivator 1 alpha)
- MRPL41 (mitochondrial ribosomal protein L41)
- ALOX5AP (arachidonate 5-lipoxygenase activating protein)
- HMGN3 (high mobility group nucleosomal binding domain 3)
- FAM162A (family with sequence similarity 162 member A)
- MPC2 (mitochondrial pyruvate carrier 2)
- PBX3 (PBX homeobox 3)
- EMILIN2 (elastin microfibril interfacer 2)
- NDUFB1 (NADH:ubiquinone oxidoreductase subunit B1)
- SYTL3 (synaptotagmin like 3)
- ISG15 (ISG15 ubiquitin like modifier)
- SYMPK (symplekin scaffold protein)
- GLRX (glutaredoxin)
- ZNF428 (zinc finger protein 428)
- CD22 (CD22 molecule)
- PCBD1 (pterin-4 alpha-carbinolamine dehydratase 1)
- ENO2 (enolase 2)
- UAP1 (UDP-N-acetylglucosamine pyrophosphorylase 1)
- NDUFB5 (NADH:ubiquinone oxidoreductase subunit B5)
- CD79B (CD79b molecule)
- SPAG7 (sperm associated antigen 7)
- PEBP1 (phosphatidylethanolamine binding protein 1)
- KGD4 (alpha-ketoglutarate dehydrogenase subunit 4)
- LAMTOR5 (late endosomal/lysosomal adaptor, MAPK and MTOR activator 5)
- TSTD1 (thiosulfate sulfurtransferase like domain containing 1)
- FKBP3 (FKBP prolyl isomerase 3)
- COX6B1 (cytochrome c oxidase subunit 6B1)
- NUCB2 (nucleobindin 2)
